INO80C (Homo sapiens): relations recorded in curated interaction databases

INO80C interacts with ACTB (BioGRID) [PMID 33961781]; ACTL6A (BioGRID/HPRD) [PMID 16230350, 17721549]; ACTR5 (IntAct/BioGRID/HPRD) [PMID 16230350, 17721549, 26496610, 33961781, 35271311]; ACTR6 (HPRD) [PMID 16230350]; ACTR8 (IntAct/BioGRID/HPRD) [PMID 16230350, 17721549, 33961781]; BCL7A (IntAct/BioGRID) [PMID 28514442]; BCL7C (IntAct/BioGRID) [PMID 28514442]; BRD3 (BioGRID) [PMID 30554943, 31753913]; BRD8 (HPRD) [PMID 16230350]; CHRAC1 (BioGRID) [PMID 22939629]; DMAP1 (HPRD) [PMID 16230350]; ELAVL1 (BioGRID) [PMID 19322201]; ELF4 (IntAct/BioGRID) [PMID 35140242]; EP400 (HPRD) [PMID 16230350]; EPC1 (HPRD) [PMID 16230350]; ESR2 (BioGRID) [PMID 29509190]; H2AZ1 (BioGRID) [PMID 17721549]; H4C1 (BioGRID) [PMID 30804502]; H4C11 (BioGRID) [PMID 30804502]; H4C12 (BioGRID) [PMID 30804502]; H4C13 (BioGRID) [PMID 30804502]; H4C14 (BioGRID) [PMID 30804502]; H4C15 (BioGRID) [PMID 30804502]; H4C16 (BioGRID) [PMID 30804502]; H4C2 (BioGRID) [PMID 30804502].
INO80C interacts with H4C3 (BioGRID) [PMID 30804502]; H4C4 (BioGRID) [PMID 30804502]; H4C5 (BioGRID) [PMID 30804502]; H4C6 (BioGRID) [PMID 30804502]; H4C8 (BioGRID) [PMID 30804502]; H4C9 (BioGRID) [PMID 30804502]; ING3 (HPRD) [PMID 16230350]; INO80 (BioGRID) [PMID 17721549, 21303910, 22939629, 33961781]; INO80B (IntAct/BioGRID/HPRD) [PMID 16230350, 17721549, 33961781]; INO80D (IntAct/BioGRID/HPRD) [PMID 16230350, 17721549, 33961781]; INO80E (IntAct/BioGRID/HPRD) [PMID 16230350, 17721549, 18922472, 21303910, 33961781]; KAT5 (HPRD) [PMID 16230350]; MCRS1 (IntAct/BioGRID/HPRD) [PMID 16230350, 17721549, 33961781]; MEAF6 (HPRD) [PMID 16230350]; MMS22L (BioGRID) [PMID 22939629]; MORF4L1 (HPRD) [PMID 16230350]; MORF4L2 (HPRD) [PMID 16230350]; MRGBP (HPRD) [PMID 16230350]; MTMR4 (BioGRID) [PMID 33961781]; NFRKB (BioGRID/HPRD) [PMID 16230350, 17721549, 33961781]; PLS1 (BioGRID) [PMID 33961781]; PRKCSH (BioGRID) [PMID 33961781]; RAF1 (BioGRID) [PMID 36244648]; RAMP2 (HPRD) [PMID 16230350]; RUVBL1 (IntAct/BioGRID/HPRD) [PMID 16230350, 17721549, 28514442, 33961781].
INO80C interacts with RUVBL2 (IntAct/BioGRID/HPRD) [PMID 16230350, 17721549, 28514442, 33961781, 35271311]; SAT1 (IntAct/BioGRID/HPRD) [PMID 16169070]; SERPINH1 (IntAct) [PMID 32814053]; SRCAP (HPRD) [PMID 16230350]; TFPT (BioGRID) [PMID 17721549, 33961781]; TGFBR2 (IntAct) [PMID 32814053]; TROAP (HPRD) [PMID 16230350]; TRRAP (HPRD) [PMID 16230350]; UCHL5 (IntAct/BioGRID) [PMID 18922472, 26186194, 28514442, 33961781]; VPS72 (HPRD) [PMID 16230350]; WBP2NL (IntAct/BioGRID) [PMID 26186194, 28514442, 33961781]; WDR5 (IntAct/BioGRID) [PMID 15960975, 35831314]; YEATS4 (HPRD) [PMID 16230350]; YY1 (IntAct/BioGRID) [PMID 17721549, 27705803, 33961781, 35140242, 35271311, 35831314]; YY1AP1 (IntAct) [PMID 27939641]; ZNHIT1 (HPRD) [PMID 16230350].
INO80C is in a complex with ACTL6A (IntAct/CORUM) [PMID 14681455, 16230350, 20971067, 21303910, 23979016, 24792115 and 5 more]; ACTR5 (IntAct/CORUM) [PMID 14681455, 16230350, 20971067, 21303910, 23979016, 24792115 and 5 more]; ACTR8 (IntAct/CORUM) [PMID 14681455, 16230350, 20971067, 21303910, 23979016, 24792115 and 5 more]; ASH2L (CORUM) [PMID 15960975]; C17orf49 (CORUM) [PMID 15960975]; CHD8 (CORUM) [PMID 15960975]; E2F6 (CORUM) [PMID 15960975]; HCFC1 (CORUM) [PMID 15960975]; HSPA4 (CORUM) [PMID 15960975]; INO80 (IntAct/CORUM) [PMID 14681455, 16230350, 20971067, 21303910, 23979016, 24792115 and 5 more]; INO80B (IntAct/CORUM) [PMID 14681455, 16230350, 20971067, 21303910, 23979016, 24792115 and 5 more]; INO80D (IntAct/CORUM) [PMID 14681455, 16230350, 20971067, 21303910, 23979016, 24792115 and 5 more]; INO80E (IntAct/CORUM) [PMID 14681455, 16230350, 20971067, 21303910, 23979016, 24792115 and 5 more]; KANSL1 (CORUM) [PMID 15960975]; KAT8 (CORUM) [PMID 15960975]; KMT2A (CORUM) [PMID 15960975]; LAS1L (CORUM) [PMID 15960975]; MCRS1 (IntAct/CORUM) [PMID 14681455, 15960975, 16230350, 20971067, 21303910, 23979016 and 6 more]; MGAM (CORUM) [PMID 15960975]; NFRKB (IntAct/CORUM) [PMID 14681455, 16230350, 20971067, 21303910, 23979016, 24792115 and 5 more]; PELP1 (CORUM) [PMID 15960975]; PHF20 (CORUM) [PMID 15960975]; PRPF31 (CORUM) [PMID 15960975]; RBBP5 (CORUM) [PMID 15960975]; RNF2 (CORUM) [PMID 15960975].
INO80C is in a complex with RUVBL1 (IntAct/CORUM) [PMID 14681455, 15960975, 16230350, 20971067, 21303910, 23979016 and 6 more]; RUVBL2 (IntAct/CORUM) [PMID 14681455, 16230350, 20971067, 21303910, 23979016, 24792115 and 5 more]; SENP3 (CORUM) [PMID 15960975]; TAF1 (CORUM) [PMID 15960975]; TAF4 (CORUM) [PMID 15960975]; TAF6 (CORUM) [PMID 15960975]; TAF7 (CORUM) [PMID 15960975]; TAF9 (CORUM) [PMID 15960975]; TCF3 (CORUM) [PMID 16230350]; TEX10 (CORUM) [PMID 15960975]; TFPT (IntAct) [PMID 14681455, 20971067, 21303910, 23979016, 24792115, 25016522 and 4 more]; UCHL5 (IntAct) [PMID 14681455, 20971067, 21303910, 23979016, 24792115, 25016522 and 4 more]; WDR5 (CORUM) [PMID 15960975]; YY1 (IntAct) [PMID 14681455, 20971067, 21303910, 23979016, 24792115, 25016522 and 4 more].